# cato (cousin of atonal)

Organism: Drosophila melanogaster
Source: GTRD 18.06
Method: at least one ChIP-seq meta-cluster of the factor in the promoter, -1000 to +100 bp from the transcription start site

Bound genes (327):
CG44838, Mnat9, Coq4, FBgn0036999, RpL32, CG45065, Cnx99A, CG1907, sp3, CG43736, px, snoRNA:Me28S-G3255a, RpL4, Hpf1, CG7841, osp, Hsc70-4, moody, CG17896, snoRNA:Psi18S-1295, mRpL23, CG8079, CG13921, SLIRP2, Lk6,
Vps50, sloth2, pre-mod(mdg4)-V, Z600, papi, snoRNA:Me28S-A774b, Setd3, CG32176, Stt3A, MFS18, CG8320, Sox14, CG9147, CG10413, PIG-Q, pre-mod(mdg4)-U, mRpL41, mir-9378, Hmt4-20, ph-p, CG31638, Ssl1, RpL23A, Msp300, Rnp4F,
CG6785, Jwa, CG7639, CG4440, CG7183, Hexo2, Seipin, TRAM, Oatp30B, Hsp27, CG31145, lncRNA:CR31044, CG7369, Pi3K21B, lncRNA:CR31840, Ciao1, lncRNA:CR44619, CG9399, CHMP2B, yps, alien, FBgn0260441, GstE13, CG11247, MFS10,
CG14762, CG8353, CG42360, pre-mod(mdg4)-E, CG45064, Pex16, CG31431, Boot, FBgn0259704, Polr2F, mRpS10, CG2930, lncRNA:CR45595, snoRNA:Or-CD11a, Fkbp14, Ent2, CG13933, rdgC, CG9004, Tbcd, Tsp3A, CG13807, fws, asRNA:CR44512, Toll-7,
CG3552, Pex11ab, cpo, FBgn0259700, CG1635, Tcs5, CG3609, RpS20, amon, CG5757, mRpS23, pre-mod(mdg4)-C, Hsp83, Pdrg1, Nacalpha, BCAS2, sick, Nuak, CG7943, Trmt6, Chro, CG7379, RpL23, MYPT-75D, pre-mod(mdg4)-AB,
mrj, CG12929, snoRNA:Psi28S-2949, CG8372, CG15111, CG8788, CG32115, lncRNA:CR44339, PIG-A, bgcn, Pex14, CG1888, Art3, CG1792, Nup37, mRpL24, CG3434, CG3437, org-1, PAPLA1, Gorab, CG17294, snoRNA:Me28S-A774a, snoRNA:U49:66Db, E23,
Tmem18, Alg3, ND-ASHI, CG17271, CG17075, CG15390, CG7988, CG1607, gro, sloth1, CG11723, betaggt-I, CG13531, oxt, l(2)gd1, tefu, pds5, CenG1A, eIF1, Fbw5, NK7.1, InR, REPTOR, SLC5A11, SkpA,
loj, Phf5a, snoRNA:Or-CD11c, CG10467, Ccz1, CG4707, Coq7, CG5439, CG8419, CG13390, Tina-1, CG8360, DUBAI, frc, eIF6, CG7739, wrd, Bulli, Adck1, Lpin, FBgn0086031, Rme-8, D19B, Cdk12, CG42361,
Mkk4, CG18549, chn, CG14434, CG15118, Kank, HmgZ, CG42353, Cyp6u1, CG4297, CG6204, CG17646, CG31808, FBgn0259705, snoRNA:Psi28S-2562, CG14610, pre-mod(mdg4)-X, Ptpmeg2, CG43293, SMC6, Uhg4, asRNA:CR45804, CG6966, snoRNA:Or-aca5, snoRNA:Or-CD11b,
pre-mod(mdg4)-Y, CG14968, CG12194, l(3)04053, CG13994, CG7668, CG31174, CG17778, sgll, fok, Pal1, Sfmbt, snoRNA:U49:66Da, Rbsn-5, scaRNA:MeU5-C46, RpL31, cact, CG10479, MED15, Reps, mars, CG5098, Adk2, CBP, CG31789,
Vha100-2, RluA-1, CG14100, larp, SCCRO, SAK, PNPase, Fbxl4, RpL7, pre-mod(mdg4)-AD, Dus2, Nelf-E, Reph, Try29F, pico, Ripalpha, Eogt, FBgn0028336, asRNA:CR45928, l(3)72Dn, CG14965, aph-1, CAH3, CG2993, lncRNA:CR44810,
CG5335, RpS27, RpL28, stumps, magu, CG44286, PolD2, Ufsp1, mRpL4, Snx21, pre-mod(mdg4)-W, ND-51, Tsp5D, aay, Shc, sls, CG3009, Tmx3, Ugalt, mei-41, Polr2H, Lamtor3, bves, dnc, Mppe,
mir-4981, aru, CG1142, snoRNA:Me28S-A982a, CG18661, U2af50, rdx, CG4586, TH1, Atat, CG3698, cm, Gprk2, pre-mod(mdg4)-AE, HPS1, RpL14, alc, yin, eIF2Bbeta, CG10147, Phyhd1, tzn, lncRNA:CR42794, CG2656, ZnT63C,
Rtnl1, Mal-A5
